# neurotransmitter receptor complex

Organism: Sus scrofa
Source: Gene Ontology annotations
Aspect: cellular component
Evidence codes: IEA electronic annotation

Any protein complex that is capable of functioning as a neurotransmitter receptor.

Genes annotated directly (3):
- GRIN1 (glutamate ionotropic receptor NMDA type subunit 1): part of, IEA
- GRIN3A (glutamate ionotropic receptor NMDA type subunit 3A): part of, IEA
- GRIN3B (glutamate ionotropic receptor NMDA type subunit 3B): part of, IEA

Further genes annotated to more specific terms (32):
- A0A287A3M1
- ABHD12 (abhydrolase domain containing 12, lysophospholipase)
- ABHD6 (abhydrolase domain containing 6, acylglycerol lipase)
- CACNG2 (calcium voltage-gated channel auxiliary subunit gamma 2)
- CACNG3 (calcium voltage-gated channel auxiliary subunit gamma 3)
- CACNG4 (calcium voltage-gated channel auxiliary subunit gamma 4)
- CACNG5 (calcium voltage-gated channel auxiliary subunit gamma 5)
- CACNG7 (calcium voltage-gated channel auxiliary subunit gamma 7)
- CACNG8 (calcium voltage-gated channel auxiliary subunit gamma 8)
- CPT1C (carnitine palmitoyltransferase 1C)
- EPS8 (EGFR pathway substrate 8, signaling adaptor)
- GRIA1 (glutamate ionotropic receptor AMPA type subunit 1)
- GRIA3 (glutamate ionotropic receptor AMPA type subunit 3)
- GRIA4 (glutamate ionotropic receptor AMPA type subunit 4)
- GRID1 (glutamate ionotropic receptor delta type subunit 1)
- GRID2 (glutamate ionotropic receptor delta type subunit 2)
- GRIK2 (glutamate ionotropic receptor kainate type subunit 2)
- GRIK3 (glutamate ionotropic receptor kainate type subunit 3)
- GRIK5 (glutamate ionotropic receptor kainate type subunit 5)
- GRIN2A (glutamate ionotropic receptor NMDA type subunit 2A)
- GRIN2B (glutamate ionotropic receptor NMDA type subunit 2B)
- GRIN2C (glutamate ionotropic receptor NMDA type subunit 2C)
- GRIN2D (glutamate ionotropic receptor NMDA type subunit 2D)
- HTR3A (5-hydroxytryptamine receptor 3A)
- HTR3B (5-hydroxytryptamine receptor 3B)
- HTR3C
- LOC100156142 (5-hydroxytryptamine receptor 3C-like)
- OLFM3 (olfactomedin 3)
- SHISA8 (shisa family member 8)
- SHISA9 (shisa family member 9)
- VWC2 (von Willebrand factor C domain containing 2)
- VWC2L (von Willebrand factor C domain containing 2 like)

Identifier: GO:0098878
Parent terms: is a plasma membrane signaling receptor complex
Child terms with annotated genes: ionotropic glutamate receptor complex (30); serotonin-activated cation-selective channel complex (5)
